Gene set: facial nerve development (GO:0021561)
Species: Danio rerio
Database: FishEnrichr library GO Biological Process GeneRIF
Set type: genes linked to the term through PubMed papers that mention both

Genes (13):
plxnb2a.1 klf7a met vangl2 plxnb2b nhsl1b cxcr7 klf6a scrib cxcr4b rest plxna3 foxa2
